# thyroid hormone resistance syndrome

Organism: Homo sapiens
Source: Harmonizome dataset DISEASES Text-mining Gene-Disease Association Evidence Scores
Set type: disease
Association: gene-disease associations from automated text-mining of biomedical literature
Measurement: association by text-mining

OMIM mapping confirmed by DO. [LS]. (Human Disease Ontology, DOID_11633)

Genes (32):
THRB, TXNRD2, THRA, TRH, ZNF764, TSHB, SLC16A2, THRSP, OPN1MW2, SHBG, OPN1LW, OPN1MW, IGFALS, SERPINA7, TRHR, MCRIP2, TG, F2R, PROP1, SHOX, TTR, CREB1, IGF1, CREBBP, FTL,
FTH1, PAX8, POMC, GH1, NCOR2, GHR, SST
